regulation of Rho protein signal transduction
Mus musculus, miEAA, miRPathDB GO Biological process mature

microRNAs (6):
mmu-miR-466c-5p, mmu-miR-3073a-3p, mmu-miR-466o-5p, mmu-miR-466b-5p, mmu-miR-186-5p, mmu-miR-142a-5p
